# myosin binding

Organism: Candida parapsilosis CDC317
Source: Gene Ontology annotations
Aspect: molecular function
Evidence codes: IEA electronic annotation

Binding to a myosin; myosins are any of a superfamily of molecular motor proteins that bind to actin and use the energy of ATP hydrolysis to generate force and movement along actin filaments.

Genes annotated directly (1):
- CPAR2_204000 (uncharacterized protein): enables, IEA

Further genes annotated to more specific terms (1):
- CPAR2_300160 (uncharacterized protein)

Identifier: GO:0017022
Parent terms: is a cytoskeletal protein binding
Child terms with annotated genes: myosin I binding (1)
